Organism: Homo sapiens
Source: ChEA3 tissue library, prostate
Content: genes co-expressed with the factor in samples of this tissue

Co-expressed genes (300):
RUFY3, LRRTM2, TET2, BAZ2B, RBM47, RP11-437B10.1, HOOK3, SPATA6L, NKTR, AFF1, CFLAR, REL, POU5F2, ZNF141, CCSER1, MBD5, BRAF, HELB, INO80D, SHPRH, RGPD5, SMG1, NPIPB4, ATXN7, RP11-274B21.1,
VMP1, CA5B, GCC2, BLTP1, FNTA, ATAD2B, RGPD6, LHFPL5, TIGD1, GOLGB1, UTRN, SLC22A5, CHD2, LRP2BP, PHC3, CENPC, SMG1P3, REV3L, MYO9A, AHI1, AASS, SECISBP2, ZNF460, ETF1P2, MPDZ,
UBN2, RASGEF1B, ZNF562, ANKRD36, CCDC125, TCAF2, TVP23C, RORA, PLEKHA5, RGPD8, ALPK1, N4BP2L2, CPLANE1, AC024560.3, TBCK, ARHGEF38, GOLGA2P5, PDE6A, ZNF292, ZNF333, CNKSR3, SMG1P1, KIAA0825, ARID1B, DIP2C-AS1,
ZNF587B, FAM47E, NPHP3, CARINH, ATXN3, ITK, PAPPA, ZNF814, ZBTB20, CCDC144BP, ARIH1, ASPA, MPV17L, ZNF233, MDM4, GOLGA4, LRCH3, PSMG4, INTS6, SPATA31G1, ICA1L, GTF2IP7, DMTF1, LPP, SPDYA,
ZNF493, NOPCHAP1, ANKRD36B, RP11-9J18.1, ABCA5, NOTCH2NLA, UTY, SLC25A27, CCDC66, AKR1B15, DENND4A, AC010240.2, KANSL1L, AC073333.1, AC092881.1, ARL17B, CREBRF, LRRN3, HLA-DQA1, ZNF506, AC009060.1, PARD3B, RC3H1, FGF13, XRN1,
AAK1, FAM133B, RALGAPA1, HSPD1P11, RP11-188C12.2, B4GALNT2, SPDYE16, WDR27, PDE7A, DPY19L3, GK5, RAB3IP, ZNF407, USP34, RP11-455G16.1, KMT2E, SYTL4, PRSS48, ZNF667, KMT2C, ZNF417, FNIP2, ZNF440, SLFN12L, TEX9,
EFHC1, ANKLE1, RP11-226E21.4, ZNF621, ZNF721, ACSM2A, TYW5, TAB3, ZNF37A, SMAD2, ASH1L, MED28, RP11-453N18.1, ATXN1, ABI2, CHD9, FAM241A, OLA1P3, ZNF26, PARP8, KALRN, UNC5C, ANKRD12, LRRFIP2, CC2D2A,
SPIDR, EFCAB6, KMT2A, CFAP44, ZNF280D, SMG1P7, FBXL20, USF3, ERVW-1, ACOT11, ZNF224, ZNF483, NFIB, KLF8, FOXP1, AGO3, CLN5, DLGAP1, SORBS2, PBOV1, EXOSC6, COA1, CYB5R4, PTCHD1, SOCS2,
RAPGEF2, SPDYE10, AMN1, AC008810.1, AL135745.1, CD302, CEP68, ZMAT1, STEAP4, GSAP, RP11-124L9.2, N4BP2, NSUN7, AC109486.1, RIC3, RP11-347C12.1, FRK, NXNL2, MON2, ZSCAN30, APOL4, NBEA, AL023806.1, TNRC6B, SETD2,
ANKRD44, TSPAN19, THADA, RP11-1023L17.1, ZNF708, MAGI2, GTF2IRD2, PLA2R1, ZNF841, MACF1, ZFP14, SENP6, ZNF586, RPAP2, PXYLP1, GPM6B, ZNF431, SMAD4, ZNF782, ZNF37BP, FARP1, ALG11, ABCA9, CTD-2554C21.2, WDFY3,
KYNU, CRYBG3, KIR3DX1, C4BPB, CARD8, ZNF507, OGT, KLHL6, WTIP, ARHGAP15, FAM221A, ZNF571, ATP9B, ZNF470, ALMS1, KLRD1, TPH2, ATXN2, POC1B, NFX1, LRRC4, INTU, STAG3, C12orf76, ZNF587,
AOPEP, AP000769.1, ZNF519, PREX2, REV1, ZNF200, TMC2, PHACTR2, NHLRC2, DICER1, ARID5B, FSIP2, HACD4, CDKL5, OPHN1, UNC80, ACSM2B, ZNF891, USP53, COBLL1, NIBAN3, LINC02898, GADL1, ZNF331, IL6ST

Transcription factor: ELF2 (E74 like ETS transcription factor 2)
